PMC8423434-mmc7.xlsx-SOX2 Primed-Genes N 3042 SOX2
Homo sapiens, Enrichr library Rummagene transcription factors

Study: PMC8423434
Set type: gene sets mined from supplementary tables of open-access papers
Resource: https://rummagene.com/

Genes (1977):
LEMD2, TMEM47, KLHL14, GRID2, BCAN, GUCY2F, RXFP2, NCAM2, KCTD10, NID2, BIN2, TBC1D23, CER1, PRSS48, CAV3, AKAP6, PSMB1, MYO5C, TMEM100, ATRX, TMEM144, APLNR, WDFY3, ANO6, FLAD1,
DIDO1, CHSY3, PLCH1, SHANK2, CNTN3, SMIM15, NRBF2, ASXL3, ZDHHC21, PCTP, FOXK1, PHIP, PHACTR2, ZBTB20, VASN, ICE1, UNC93A, HPCAL4, PCDHAC2, NTMT2, TIMCC, ZNF322, WDR27, APOBEC3H, NOS1AP,
PRMT6, GABBR2, CENPO, NEK11, TCEAL5, PDGFRA, BRINP2, EDIL3, SH2B3, RPL10L, CT47A8, GNAI2, MTNR1B, TMEM114, FAM174B, GAS1, ONECUT1, SGCD, PPAT, BMS1, ANKS1B, PEAK1, BAG3, WDFY1, SKI,
ZNF117, RTL3, CFAP90, SMN2, LINC02210-CRHR1, TREH, MMUT, TOX, CRB1, PCDH8, ZPLD1, RGS1, NSA2, IRS4, GDF10, FGF13, FUT9, PLEKHM3, ERICH2, CLRN1, MS4A6E, HSD17B4, MRPL47, PIP5K1C, LRRIQ3,
ALDH1A3, NANOGP1, OCSTAMP, CYP2S1, TNC, MCC, SPATA16, STPG2, FBXO32, VAPB, CDH8, RASL11B, STAG1, TFG, GPR174, PRIMA1, ARFGEF1, HPS3, FAM47B, TPTE, CSF3R, GPR68, ETF1, WASF1, FOXI3,
BTLA, PPP1R1B, ISL2, CNNM1, COLGALT1, TCEAL3, PIPOX, TMEM200C, PLAC8L1, ELAVL2, RPS6KA5, CRLF2, INSM1, GRHL3, SFRP2, ROBO1, GCNT2, CLINT1, VWDE, ZMYND8, EPHA7, ZBTB47, ARHGAP6, PSAT1, TUT7,
RAG2, MFHAS1, MTAP, SERINC5, CDKL4, SLC35G1, PREX1, NPAS3, CT47B1, ASB7, ITLN2, NAB1, ETV1, MC2R, KCTD16, TMC1, DICER1, MAN2A1, LAMB1, ATP8B4, TMEM72, FZD10, INO80D, LRRC41, CD99L2,
CNBD1, CT47A4, AR, SH2D1A, SERBP1, FAM163A, PHC1, PDE1A, FMN1, ICOS, ITIH5, SLC7A5, AFF3, YIPF6, WDR75, PRRC2B, PTER, ARMC3, BICD1, TCF4, CCT6B, WAPL, PRDM5, TMEM135, DOK5,
TNRC18, ZBTB38, DUSP10, SLC2A12, ZNF483, MAGEB4, KCNH8, MAP3K4, PDE1B, GASK1B, PDZRN4, FSTL5, DACH2, LRATD2, RND3, CYP1A1, AGO1, DENND11, PTPN14, ZHX2, MAF, FAT4, PNRC1, COLEC12, CDK20,
EIF4B, ZNF608, RASGRF2, SPATA45, NPHS2, FRMPD4, HESX1, LMO3, CP, TYR, EEF1A1, PRDM9, TPK1, CCDC112, OR6C75, ZNF708, CD2AP, HBE1, CELF3, GCFC2, DNTT, INSIG1, AKAP13, SP3, USP37,
SPOCK3, APOBEC3D, C8B, SLCO3A1, NELL1, NXN, ZCCHC7, DPPA4, PARD3, ZNF728, BCL2L14, SAE1, GPR19, SYCP2, ESX1, GLDC, NFE2L3, APOBEC3G, EFNB2, PCDH11X, TGFA, RNF20, SORCS3, ARL4A, ABLIM2,
MEF2A, INVS, SMIM10, LMNB1, PRPS1, ID3, ADAMTS20, SEMA4D, UBIAD1, STMN1, CT47A5, OR5K3, CCDC167, PABPC4L, PRKCA, NTRK2, GPAM, CLVS2, HACE1, PAIP2B, LHX8, CLEC3A, ARRDC3, GCNT1, INTS12,
NDUFS4, CANT1, PPM1B, CD44, PPP1R2, KCNJ1, USP7, ADCY8, EEPD1, SEMA6A, PSD3, MORC3, UBE2Q2, ZNF267, PPP1R17, IRS1, PABPC1, CCDC117, EMILIN2, TINAG, LBP, DHX8, DPYSL5, KRT6C, CPQ,
MC4R, EXD2, DNMT3A, BMPER, ITPRID1, TRAPPC9, PCOLCE2, KAT6B, PROK2, GRAMD2B, SNX29, ADGRF5, PIM3, OSBPL2, HPSE, DMAC1, TPCN2, EPG5, PTPRQ, PXDN, BCKDHB, ZFP64, SYTL3, RALBP1, CADPS,
MRPL19, PAK1, GSTA2, KHDRBS3, RHOU, NFASC, ACTR3B, NT5C2, KLF13, HAS3, IRX6, DCN, LYRM9, NOBOX, SPRY4, USP25, GPR26, NMBR, GC, CPA6, CDK14, DOCK10, GRSF1, KCNJ3, SHCBP1L,
CTNNA3, SLCO1B7, NDUFV2, SLC16A9, CPAP, OPALIN, RPRM, FGD4, PPP1R2P1, ALDH1A2, INPP4B, RPS6KC1, RRM2, ABTB3, CALB2, FAM78B, ZNF716, HYDIN, GSAP, TMTC2, GJA1, PQBP1, SLC46A1, SORBS2, PUM2,
FAM107B, AKAP10, NEK10, NFE2L1, RNF220, FRMD3, PBX3, KIFBP, OR10G3, STIM2, CARHSP1, XPO1, CT47A10, ZSWIM7, THBS1, MOBP, MCM8, MAP4K4, OPTC, ATP6V1H, CXXC4, EPC2, EXT1, FBXW11, ASPNAT,
SCN5A, TUBB2A, RAPGEF1, GAD1, TRIM71, EDDM3A, SNX13, MSR1, FZD7, OR5H1, TSPAN8, HS3ST5, LRRN1, CNTN6, DYSF, SINHCAF, LHFPL6, HES5, CDK17, CT47A6, OSBPL8, EPHA3, NECTIN1, AP3M2, OBI1,
CHMP7, PPARGC1B, KCNMB4, MDGA2, ARHGAP15, CNTN5, NMNAT2, AAGAB, DDX18, ZDHHC14, EOMES, ENSA, SKAP2, THSD7B, ZNF732, PLG, PRKAG2, IFNGR1, BTAF1, GABRR2, NDP, C1GALT1, TCIM, PACSIN2, SPINK2,
COL6A2, HERPUD2, LRIG1, SNX9, DSEL, NFIB, ROR1, MIS18BP1, TMX3, HS3ST4, DOCK1, DPPA5, NEDD1, FAM133A, DOCK5, EPHB1, AFAP1L2, CAAP1, SLC38A6, MRPS30, PPP3CC, RIMS2, ZBTB8B, ZNF595, TLR5,
KIF21A, HS3ST2, RSU1, RHOB, EDDM3B, RBFOX1, OPRM1, FBXL17, SH3YL1, SSTR1, DYNC1LI1, RASGEF1B, DPY19L1, CEMIP2, PCDH1, IL22RA1, MBP, DEFB4B, FST, RBBP6, MRC2, ADAMTS16, MED27, NOVA1, ARIH1,
IGF1, PLS3, PARP1, SPP1, INTU, CCDC6, OLFM3, COP1, CHP2, MYBPH, PCLO, EMSY, PIEZO2, AFF2, SAMD5, CDKN3, SLC60A2, TRPS1, SCARB1, SLC6A6, PLAAT5, SLC46A2, OR5H2, CCDC8, FZD9,
ACTBL2, PIK3C2G, ABCC12, RAPGEF2, KLHL4, AUTS2, MAB21L2, MAGEB2, ACOT8, NOL9, SH2D4B, INSL5, OLIG3, ITPR2, COX7A1, CCDC169, CTTNBP2, IL1RAPL1, IL22RA2, CENPF, DNAH14, LHFPL1, TRAF4, PEPD, FBXO5,
WDPCP, KIAA0513, NR5A2, RBM43, GRIA1, CHAF1A, DDR2, GSTA3, NTN1, PDCL3, CCDC148, FAM47DP, NUCKS1, STXBP6, CMBL, KCNB2, MUC4, LONRF3, TCF21, TCERG1L, HNF4G, FOXQ1, RTBDN, WDR36, STEAP4,
CT47C1, MAP3K1, ATPSCKMT, PMEPA1, NSFL1C, ETS1, CDK5RAP1, RYBP, DPH6, UBE2D2, GBX2, CHEK2, TNFRSF19, ALG10, GRIP1, CYB561, SPRY3, PAG1, KDM2B, CAVIN4, OFD1, PRDM1, DPPA2, PTPDC1, PSMD9,
XIAP, SNRPN, TFDP3, RFX4, TMEM260, CACHD1, CBFA2T2, YAP1, WFDC8, BTG3, ARID1A, NAALADL2, CT47A9, IER2, CDC42EP3, MBL2, GPRC5B, THY1, DENND1A, FBXO38, CT47A2, RPH3A, SMURF1, ONECUT2, SYT12,
MEIS3P2, SSB, LY75-CD302, TRHDE, RPS6KA3, RGMA, RFX3, REST, POU5F1, OTOGL, FGFR1, HMGN1, LDB2, GORASP2, MAP2K4, DNAJC25-GNG10, DLEC1, CA10, GPC4, FGF2, WDR72, FOXO1, KCNIP4, SLMAP, ARHGAP42,
SEMA3C, REXO2, EFNA5, ABHD10, IL17RD, NBEA, PRDM14, BARHL2, PLCL1, GFRA1, TANC1, SALL4, LINGO1, RIC1, CSRP2, RNASET2, IFITM3, DAAM1, ITLN1, ANKRD1, SLC35C1, SWAP70, TNIP1, ZDBF2, LRMDA,
LANCL3, MALSU1, TEX44, FGF1, CT47A7, PPP1R14C, TDRD5, TRPC7, KRTDAP, SNN, PIGBOS1, RBM26, EFHD2, NARS2, GPD2, SMN1, PRUNE2, IL1R2, CTNNB1, HOXD12, RRAS2, UTF1, TYRP1, IRAK1BP1, NCOA3,
MAP4K3, SORCS1, GDF11, RCC2, GATA6, CLDN9, MGST1, FAM120B, SEPHS1, ADAM32, STK38L, KCTD3, STAC3, FAM47C, B3GNT2, RPGRIP1, REPS1, TKT, MTM1, ETS2, GABRB3, SMLR1, FILIP1L, HHIPL1, CD36,
VAT1L, WBP1L, EPAS1, POM121L12, SEMA3A, SPRED2, KLHL29, PSD4, RBM20, PPP2R2B, CDYL, KMT2C, NFYC, PIAS2, PARP16, BASP1, ANXA5, SULT1C4, PDE4B, TRIM36, ARHGEF5, EMP1, MEX3C, COG7, SACS,
BEND3, MEP1B, TMEFF2, NIPA2, ADGRB3, RBFOX2, PPP1R16A, MRAP2, TGFBR2, SLC15A2, DOCK3, SLC35D4, CLIC5, GALNT17, MAGEB6B, DST, KBTBD8, HHAT, CDC14C, LARP1, BMP2, ISOC2, EXOC6B, SOCS2, TCF7L1,
TNS3, PLAGL1, NOL4L, RIPK1, CACNG3, DHRS7B, ATP6V1C1, SLC2A3, CWC22, DNMBP, CNKSR2, MAGEB1, PLA2R1, TENM3, RNF212B, FAT3, SULF2, OGDHL, ACVR1, PRRC2C, VOPP1, ZNF160, DPYSL2, DDX3X, NUDCD1,
TBC1D17, RAB28, RIOK1, XCL2, ANKRD6, APH1B, SLC16A7, ATXN7L1, SUSD1, SGMS2, ST6GALNAC2, PITPNM3, NAV3, LNPK, TRIM2, LRRFIP1, AGPAT4, DUSP29, AK4P3, AP2A2, KAT7, TMTC1, LRRC17, SYNDIG1, F11,
KDM2A, PDHA1, TRIM26, ASIC5, RHO, CTNNA2, TLK1, CT47A1, COLGALT2, NES, PPP2R2A, MRPS5, PJA1, RTP1, SPRY1, FRG1, AHCYL2, CDX1, PRRC1, PAWR, TNR, OR5H15, TCL1B, PTPRZ1, CEBPD,
SWT1, WASF3, KCNJ2, NXPH1, URM1, TEKT3, DBX1, LNPEP, GCA, SMG6, G2E3, RGS8, ALDH7A1, ABCC6, EPHB6, WIPF3, TSLIG1, ADAMTS8, EMB, RGMB, UBE3A, MAD2L1, NCALD, MYH9, SLC45A1,
BCL11A, RGS6, ERI1, PKP2, KMT5A, FNDC3B, MROH9, ABCC2, FRMD4B, C8orf44-SGK3, UBE2K, RNF152, DCAF8L2, SLITRK1, NALCN, PRR16, SRSF4, UST, PLD1, ANXA10, DSC3, AKR1C4, PPARGC1A, PRKAR2A, SHISA9,
USP28, FURIN, GNPDA2, RAB27B, CSTF2T, RASEF, CDK6, SHISA2, NR1I2, PTPRD, PIM2, CALCR, SIPA1L2, SPATS2L, AKIRIN1, USP48, SMPDL3A, ZIC3, SF3B5, ASAP2, DGAT2L6, MEIS3, PCDH9, GLI3, HDAC8,
CFAP299, DENND1B, FZD8, MYO3A, FBXO33, NR6A1, DRAM1, A4GALT, KIF5C, NDST4, SPEN, FAM124A, MINAR2, ANO5, SMIM31, TOMM7, PRKRIP1, ABCC1, SF3B1, ZNF490, SLCO5A1, LRRTM1, CDH7, SLC7A11, SYT4,
ARSG, FAM124B, NAGA, ESR1, ZNF532, TAS2R1, CYP2C18, KIF6, DAB2IP, SALL1, ST6GALNAC5, SP5, ELAVL3, VCPKMT, EFHB, RGS20, PSME4, SLC35F1, SYT10, DGKI, SGK3, GMCL1, ATP6V1A, ARAP3, FZD1,
GCG, OPCML, ZFAND3, GPR85, RTP4, MESD, CAV1, PEX5L, PLD5, SP4, TRPM3, UBE2G1, LEFTY1, TMEM141, PIK3R3, FAM133B, BMP4, SOD3, LYZL1, PLEKHG5, EXOC6, TPBG, PRDM7, NANOG, PTPRG,
TRAK1, LEFTY2, DAPK1, CRX, PCCA, PPBP, SEC63, SORL1, NPY, MGMT, OTUD4, SMIM10L2A, GCSAM, WNT5B, MAGEB6, CDIN1, FBRS, NR2F2, LY75, SOX9, NRF1, ANK2, HECTD1, WWTR1, MYRFL,
GSTA5, ZNF365, SHISA6, HHLA1, KIF2A, NMNAT1, TMEM225, RERE, PLEKHG6, GJA5, OPRK1, AKR1C2, CDCA2, PGBD5, AGK, PLXNC1, LOXHD1, OGN, TET3, VWC2, KCND2, MSANTD4, RCN1, POP1, GPR21,
HTR2A, HMGN5, TFDP1, HIKESHI, EPHA4, HOXB1, GRB14, BMP6, MXI1, CPNE5, PSORS1C2, VCAN, SLC9A4, SCHIP1, ADAT2, DLD, P2RY1, ACSL6, KLHL31, TFDP2, CHD9, FEZF1, SLC35F3, LRRN2, LRRN3,
SLC22A16, ADAM28, RORA, SLITRK2, BCOR, YIPF5, ZNF90, BORA, SYNJ2, ARHGAP22, CDC14B, VRK2, SOX11, SLC35D3, NRARP, COL17A1, H3-3A, SERF1A, NOTCH2, OR5AR1, UBTD2, MAP3K7, NUFIP1, ZYG11A, CTNND2,
ABCC4, PTX3, PKIA, DUT, CACNA1E, AJAP1, OTX2, GSX2, FUZ, ACVR2A, PHF5A, SLC15A1, CLDN34, DYRK1A, FAM47A, TACC2, FRG2, PER2, RNLS, PLAU, PCDH11Y, ZFYVE1, GRIK4, EID3, SFXN1,
TAFA2, BRI3, EVL, FRG2C, PAPSS2, BTBD2, PBX4, LYRM4, SMARCA1, H3-5, KRTAP19-1, SEC61G, CYP46A1, RNGTT, ATP8A2, RBMS3, ARHGEF12, SALL3, CT47A3, IPCEF1, ARHGEF38, TSPAN13, BNC2, ADGB, BUB1,
TCP11, TXLNB, SGO1, ALKAL1, SLC5A9, STAM, SYNPO2, ATOH1, BANP, PRSS12, SMARCA2, RNF144B, SLC39A8, ANKS3, NCK2, PHF14, POU2F1, KCNH7, FAM180A, ZNF7, ARID1B, SAG, RECK, CYP4X1, FGF7,
ADRA1A, TBC1D2, HELZ, DGLUCY, NOX4, TTBK2, MARCKS, RRM2B, OCA2, IMPA1, CPEB4, BRINP1, CHD6, SCAMP1, SEMA3E, VDAC1, SUMF1, AKAIN1, LRRTM3, HOXA2, POLR3B, MMD, CSRNP3, HMCN1, SLCO1A2,
ZNRF4, SLC3A1, KIF16B, CCT2, ZDHHC15, LTBR, TMEM18, CDC123, TTC29, SLCO1B1, PIRT, LMX1A, CPNE4, ZMYM4, ZNF718, BMP5, SAMHD1, BCL2L11, SLC9A8, APOBEC3B, KDM4A, WNT3, ABCB5, MTF2, HMGCR,
VPS37B, MCUR1, TENT5A, TLL2, TNNI3K, CHRM3, H1-7, DMRT1, JMJD1C, HIVEP3, AP1S2, CCN2, TERF1, ATOSA, HAS2, AK4, AXIN2, SNAI2, SMYD2, EPHA2, CHST1, GABRQ, GALNT3, EML1, SDCBP,
WDR49, SNX29P2, F13A1, AMBRA1, PRDX4, SLC2A14, TIMP4, RTN4IP1, PTCHD4, ATP9A, SERPINB9, GTF2I, GSTA1, RASSF9, FSCB, TMEM132D, NEGR1, TBC1D21, SH3RF3, RSL24D1, FCN1, TRIM56, HDAC9, MAP2, DAGLB,
MTMR2, SMIM10L2B, FOXN3, DNMT3B, ENOX1, ANXA1, TESPA1, VASH2, CALML5, COL2A1, CPEB2, RIC8B, GPAT3, PTGFRN, MTX2, GFRAL, TGIF2LY, CADM2, PITPNM2, S100G, VSNL1, PPP1R2B, BUB3, APP, TBC1D32,
FAF1, RAD51AP2, CEP68, PLOD2, STX2, CD200, CD180, SLIT2, ERO1A, FGD3, EEF1A1P5, SPIRE1, APOBEC3F, SIAH2, FADD, CCZ1B, GPSM3, HOOK3, NAGK, UNC5D, SKOR1, CR1, ATP1A4, MAOA, ADGRG7,
OR5AS1, CDC45, SLC2A1, CPA2, CHN1, LRFN2, CNKSR3, LYRM2, CACNA2D1, SUFU, UMPS, SYNPR, RUNX1T1, NUAK1, ZNF804B, TMEM161B, GNAI1, CWH43, AFF1, LAMA2, GPATCH8, EBF1, PTMA, MALRD1, EYA1,
COBL, KLF5, GSN, FNIP2, PCSK9, KRT6B, GATB, ECE1, DCC, FAM81B, NELL2, MYOZ2, RAI14, NLGN1, WFDC3, PLXNA2, BCAR3, OSTM1, HOPX, HTR1F, SEMA6D, SLC38A4, GINS1, PREX2, CHSY1,
CAPN13, CHIC1, RTTN, CENPW, ELF2, RPA3, NSMAF, IFITM2, NMUR2, AP3B1, CBY2, POU5F1B, GNAI3, FAM184A, CCDC88A, AGTPBP1, PURG, MAGED2, SMC6, PTRHD1, GALNT2, DACT1, GPR52, LMAN1, MSGN1,
TMTC3, SOX3, SELENOF, EXOSC9, PABIR1, PFKP, NRP2, NFIX, IQGAP2, LCORL, CDKAL1, ADCYAP1, DNAJB6, TMPRSS5, AGPAT3, KRR1, IMPG1, FOXP2, OR5H8, IL7R, PEBP1, CINP, DEFB110, ZC3HAV1L, MYO1E,
NKAIN2, IL1RAP, DACT2, TTC39B, GGACT, EHMT1, CLDN23, MACROH2A1, DOCK8, SMAD7, KANK1, OSBPL6, POU3F2, CRYGN, SAMD4A, CDH4, ATXN7L3B, CD69, GREB1L, CFAP20DC, CCDC170, GLI2, MEF2D, ADGRL2, TRPC5,
DLGAP4, RIT2, ZNF385B, DNAJC25, CNPY1, ZRSR2, ASGR2, PHLDA1, IBTK, SEC22B, FAR2, NRIP1, RNF32, FCN2, GLS, ROR2, ZNF296, SHROOM2, FAM204A, OR6A2, TUNAR, TENT5B, SUCO, ZCCHC13, BMPR1B,
ANAPC10, PMAIP1, SHB, XKR4, YLPM1, SPDL1, ARL16, SEPSECS, FGF16, SYNE2, MRAP, SOX1, LRRC15, CNTNAP5, PLPP2, DUSP6, RESF1, PAX7, COX20, SLA2, AP2A1, FAM187B, SRP19, TNFRSF21, CCDC9,
GALK2, TULP4, SLC7A7, CRTAM, SLC35B3, MACROD2, DNAAF6, SOX5, SLC4A3, UTRN, CDH18, SLTM, SENP8, RUNX1, SNAPC3, LMOD2, EBF2, TBX22, FLT3, FOXD1, ZNF665, BRINP3, IRX1, HTR2C, MGAT5,
LINGO2, SGK1, STRN, LRIG3, CLCN5, FEZF2, ARID2, TRIP4, NKAIN1, FOXE1, ATE1, XYLT1, NRXN1, PIM1, LARGE1, FCHSD2, LIMCH1, SLAMF1, CDC25A, GRM3, ESRRG, RMND5B, KMT2A, POF1B, PRICKLE1,
LRP2BP, MS4A6A, PIK3CG, HNRNPU, GRIK2, SMPX, BUB1B, MAGEC2, DYNC1H1, TP53BP1, DDX46, CT47A11, SERF1B, B3GNT7, TBX3, ACOXL, TEX13C, KCNA3, RGSL1, FAM110B, TTYH1, THAP2, ARB2A, RALGAPA2, FHIP1A,
ZRSR2P1, CERS6, RNF130, KLF7, SERTM2, TUBB, MAPK8IP3, DYNLRB2, ELP1, KCNN2, ARHGAP32, PPP1R12A, ATL2, LRP1B, SDK1, KCNA4, CISD2, NAA20, FRG2B, CLEC5A, SASH1, TFPI, NDUFA9, FAR1, NCAPG,
XCL1, ARL6, CARMIL1, ZNF347, PLPP3, FTO, LRRC4C, FAM222B, FAM222A, PID1, NYAP2, SOX6, ADRA2A, ADRA2C, GHRH, CELF4, MN1, CCNH, PARP11, ELAPOR1, LMX1B, SNURF, E2F7, AKR1C1, SNX16,
CASK, BTBD10, TENM2, PRMT2, JADE1, RNF112, NRP1, VPS50, GLRB, FAT1, TSEN15, SLAMF6, SYT1, SOS1, AKAP3, SOX2, ITPRIP, ARG1, MRPL42, DLGAP1, SPATA7, GAST, MMP16, RHBDD1, ZNF518B,
ZNF726, AKAP7, ARMCX2, SPIN4, FHDC1, EIF1B, ASIP, CAPN3, MED13L, ATP6AP2, GJA8, SULT1C3, CLSTN2, HABP2, TSN, DAP, LITAF, DPYSL3, INSC, SRRM4, UGT8, TMEM170B, SUMO1, MUC15, DCAF8L1,
CAPZA2, MTTP, DGKH, TPTE2, FAM227B, PHF3, L3MBTL3, FZD5, NUP35, ELMO1, EDA, COL22A1, CRYBG3, KCNH5, GIMAP5, RASAL2, ABCG2, ADAMTS10, TGIF2LX, NAV2, AZIN1, MSI1, RHBDL3, DYM, WSCD1,
TMEM273, NANOGP8, NDUFB4, TIAM2, TRIM42, ASAP1, SIPA1L1, ZIC4, PRPS2, CYP27A1, IPMK, TARS1, ZNF397, TBX18, IGLON5, ADCY5, PRNP, CCZ1, SLC5A12, BLZF1, NTRK3, FANK1, TMEM117, VGLL4, ENPEP,
OLFML3, GRIN2A, IGF2BP2, GOLGA4, RAB3C, TMPRSS11E, IMMP2L, OR13G1, JARID2, MYT1L, EYA4, PPP1R12B, GSDME, CR1L, DEFB4A, CCSER2, FHIT, GLRX5, RAMP3, GNB1L, GHITM, ZSCAN2, ALG10B, VPS13C, SYT14,
IQUB, FPGT-TNNI3K, GDAP1, UBP1, MAPK10, NUDT12, GALNT5, ZNF648, GHSR, NAP1L3, SOX14, ING2, AQP4, ASIC2, ESRP1, SLC24A2, SCGB3A2, BRWD3, DNAJC1, SESN3, PCDHGC3, GRHPR, GALNT7, CRHR1, ANKRD50,
DENND2B, PGM1, DIPK2A, IFRD1, RBM3, MCFD2, ANGPT1, CD82, ALS2, NPBWR1, DCHS2, RSF1, GAP43, FZD2, PPEF2, DPP10, DTNB, AKR1C3, NCOR2, ENTREP2, USP15, NMNAT3, GRID1, SLC6A15, TWSG1,
CYLC2, ZNF462, ABCD2, TMEM255A, STK24, PLCB4, PDE3A, ADGRG2, SH3PXD2B, COL4A6, TACR3, POLI, RRAGC, PCDH7, VPS13A, EQTN, MEIS3P1, GPM6A, ZNF827, ETV6, LHFPL2, CAMKMT, FNDC3A, ADAM2, ACSL3,
MBNL3, GFPT1, ZNF770, PZP, CAMK1G, CNGA3, ZNF423, MRPL20, CREB1, CALN1, ZNF775, SPCS3, CPXCR1, DDAH1, SETD5, SLC7A14, MTHFD1L, CDON, MED12, NAMPT, RHBDD2, SUV39H2, FRMPD3, SLCO1B3, TBC1D5,
PCDH10, SNCG, VIT, HIVEP2, TARS2, KLF4, ZNF521, SPRY2, LIN28B, EPDR1, BTG2, DDX17, DSCAM, TSPAN18, TENM4, KIAA1958, DTNA, LYZL2, BDH1, BDNF, KRT6A, FOXP1, CTNND1, GMCL2, INHBA,
HPRT1, PTGER4, KLK12, NIBAN1, PABPC3, GAD2, MRGPRX3, NRG1, CT47A12, MRGPRX2, MPPED2, NLRP12, BIRC3, KCNJ6, STAG2, CCDC33, WEE1, RANBP2, TAF3, LRRC7, PHTF2, UGP2, GRPR, ADAMTS1, MGAT4C,
CDH9, EOGT, INO80C, TLE1, PTCHD1, GAPVD1, NDUFS5, CARTPT, KMT2B, ZFPM2, BIRC8, CSMD3, FAM227A, SACK1B, HMGB1, SLITRK5, RIMS1, GRK3, SLC8A1, PLK2, OR56B4, LRFN5, OR9K2, PNN, LBR,
EFTUD2, DDX43, DACH1, MBNL2, GAREM1, DMD, CLDN18, EGR2, KSR2, KLHL7, MPHOSPH6, MPLKIP, IL15, APBB2, CDX2, SPSB4, FBP1, PLAAT1, TBC1D9, PLEKHG3, IL34, CDH2, ANKRD40, MPC1, GYPC,
KCMF1, NFKB2
